Disease: Cole Disease
Species: Rattus norvegicus
Database: Rat Genome Database disease ontology annotations
Identifier: DOID:9000869
Synonyms: COLED; hypopigmentation-punctate palmoplantar keratoderma syndrome; uttate hypopigmentation and punctate palmoplantar keratoderma with or without ectopic calcification
Parent terms: is a calcinosis; is a palmoplantar keratosis; is a Hypopigmentation
Evidence codes: ISO sequence orthology

Genes annotated directly (1):
- Enpp1 (ectonucleotide pyrophosphatase/phosphodiesterase 1): ISO from ClinVar PMID:10480624 | susceptibility, ISO from OMIM
